melanin biosynthetic process from tyrosine
Sus scrofa, Gene Ontology annotations

The chemical reactions and pathways resulting in the formation of melanin from other compounds, including tyrosine.

Identifier: GO:0006583
Synonyms: melanin anabolism from tyrosine; melanin formation from tyrosine; melanin synthesis from tyrosine
Parent terms: is a melanin biosynthetic process
Aspect: biological process
Evidence codes: IBA biological aspect of ancestor; IEA electronic annotation; ISS sequence or structural similarity

Genes annotated directly (3):
- DCT (dopachrome tautomerase): involved in, ISS; IBA; IEA
- OCA2 (OCA2 melanosomal transmembrane protein): involved in, IEA; ISS
- SLC45A2 (solute carrier family 45 member 2): involved in, IBA; IEA; ISS
